HAND1 (heart and neural crest derivatives expressed 1)
Homo sapiens, ChEA3 tissue library, osteoblast

Content: genes co-expressed with the factor in samples of this tissue

Co-expressed genes (300):
HMX1, MYOG, MNX1, POU4F1, LBX1, WT1, CAMKV, MYL2, IRS4, PAX7, XIRP2, VGLL2, SHD, MYOD1, HOXB8, CYP4F32P, RP11-408E5.4, AC006548.26, AC073464.11, AP000362.1, CASP1P1, CH17-60O17.1, CH17-60O17.4, CTD-2272G21.1, CTD-2526L21.2,
CTD-2587H24.4, CTD-2651B20.2, DUX4L10, DUX4L11, DUX4L14, DUX4L15, ENSAP3, FAM8A3P, FGFR1OP2P1, GAGE12C, GAGE12D, GKN3P, HBZ, HMGB1P29, IGHV3-79, IGLV3-29, IGLV7-46, KRTAP8-2P, LA16C-349E11.1, MAGEB2, MGAT2P1, MRPL50P1, MTCO2P4, MYCLP2, NCOR1P3,
OR8S21P, PPP1R26P3, PPP1R2P5, RP1-66C13.4, RP11-1149M3.2, RP11-130N24.2, RP11-16F15.4, RP11-179A10.3, RP11-197B12.1, RP11-294C11.11, RP11-300I6.5, RP11-366M4.14, RP11-432M8.19, RP11-544M22.3, RP11-636N17.1, RP11-983G14.2, RP4-607J2.1, RPL7P3, RPP40P2, SSR1P2, TRBV12-2, TRIM43CP, TRIM51BP, UGT1A5, UNCX,
USP17L12, USP17L21, VDAC1P12, VN1R91P, IGHV3-42, RP11-294C11.3, ACTC1, CDH15, GATA5, TAC3, MYF5, RAPSN, MEPE, RP6-24A23.6, F13A1, OR10R3P, RP1-302G2.5, KCNH2, L1CAM, NCAPGP2, C6orf15, GPR179, UTF1, MYL1, HOXB6,
CHRND, HOXB5, MYH7, RP11-320N7.1, ASB5, BECN2, AC006022.4, AF238380.8, FAM166AP1, FGF4, FIGLA, IL6RP1, MS4A13, OR7E83P, RP11-230C9.1, RP5-1100H13.3, RP5-831C21.1, SPIC, TRIM49D1, YY1P1, NGFR, XAGE1A, TNNI1, SBK2, ELAVL2,
WNT3A, MYMK, BEND4, CIR1P2, GABRA3, UTS2R, OR2W3, BPIFA1, NPY5R, MSTN, JPH1, NKX2-1, SMYD1, MYBPC1, MAGEB6, ADGRA1, ALPK3, CDX2, HOXB9, FOXD3, PAGE2, PRRT4, LHX6, FLT4, AVPR2,
SFRP5, NOP56P2, SOX8, PRAME, CHRNA1, SGCA, ACTA1, KCNQ2, FNDC5, EPHA7, CKM, MYO18B, DUSP9, MYL11, TCF15, MMP9, HS3ST5, TNNT2, RP11-775A1.2, TNFRSF13C, ARPP21, NKX2-4, SOX21, KLHL41, CT45A10,
TNNC1, RP11-723C11.2, KLK8, NNAT, DUSP13B, FITM1, SP9, SAGE1, GZMB, HOXB3, NRAP, PITX3, CAV3, CBFA2T3, PRR35, DUX4L13, GH2, IGHVII-65-1, NES, GALNT13, TP73, MYCL, MYBPH, PRF1, BMP7,
MPO, MB, MAPK15, MYO3A, ACTB, ELMOD1, VASH2, FGFR4, MGAT5B, AMH, IGFBPL1, RASGRF1, MAGEA2, GATA4, KLHL40, MAGEA1, CHRNG, PAGE5, FXYD6, RBFOX1, HOOK1, LRRC17, TRIM58, GATM, LAD1,
MEGF10, SFTA3, MATK, P2RX2, FAM163B, AC079987.2, RP13-26D14.2, TRGV2, OLIG2, NKX3-2, RP11-551L14.8, MUSK, TNNT3, ARHGAP4, EN2, MEIOB, MYF6, ILF3, MAGEA4, HEY1, CHRNA4, LYPD6, YBX2, VSIG2, FOLR1,
HOXB4, COX6A2, PRDM13, QRFPR, CD207, DLL1, GABRQ, TBX20, KCNJ4, VAMP8, RP11-415I12.2, HJV, RP11-872D17.8, RP1-85D24.1, LTK, CHRNB1, BHLHE23, CARD18, GRPEL2P3, IGHV7-81, IGLC3, OR2AT2P, OR7E163P, RP11-273P3.1, RP11-63E5.1,
LHX1, CRACD, SCGB1C1, TRDV2, PRPH, NKX1-2, NUP210P1, RP11-169D4.4, RPL23AP28, ARHGAP40, DOK7, CRPP1, RP11-641A6.8, TIE1, CAMSAP3, RP11-793I11.1, TMEM229A, NCAM1, IGKV1OR-2, LIN28B, SLC35F1, NKAIN4, OR2T8, OR4F4, GBX1
